Set: BL1073 (AURKB)
Species: Homo sapiens
Database: Harmonizome dataset NURSA Protein Complexes
Set type: protein complex
Association: protein-protein complex associations by identification of protein in complex recovered using IP-MS
Measurement: protein complex by immuno-precipitation followed by mass spectrometry

Genes (299):
INTS4, TOP2B, RFC2, DDX46, CDC37, RPS3A, ALYREF, CLASP1, EIF4A3, RFC3, RBBP4, ILF2, SKP2, U2AF1, DDX52, LRRC10, XRCC6, CCT8, CCDC6, CDK3, DCD, LDHA, RPL7A, TPI1, RAVER1,
TANC1, JUP, RPS6, KIF11, RPL7, FLYWCH2, ZNF282, SAMD1, PSAT1, PFKM, KIFC1, GTF3C2, EP400, EIF2S1, RUVBL1, CCNA2, MTA2, RIF1, SAR1A, HSPD1, SFPQ, QKI, SMC2, IQGAP1, CNOT3,
ORC6, TUBB2A, KIF23, TRIP13, PKM, JUND, HSPA6, ARHGEF2, KLF16, HSPA8, RFC4, HCFC1, ACTG1, EEF1D, DDB1, RPS3, PRDX1, SMARCC2, NIBAN2, ZDHHC5, TOP1, GARS1, NPM1, EIF4A1, SMARCA5,
MYBBP1A, PTBP1, HNRNPL, TP53BP1, RPRD2, DDX21, FUBP3, NOP58, EFTUD2, RFC1, RPL6, HNRNPC, COPZ1, SMARCB1, TUBB, COP1, ACTB, ANXA5, DDX50, RPL13, MDC1, PRDX6, FHL3, DIDO1, SEPTIN2,
AKAP8L, HNRNPLL, KLC3, HLTF, HNRNPD, MSH2, RPL18, TJAP1, SNRNP200, CAND1, GTF2I, TPR, SNRPB2, PHGDH, DDX3X, FUBP1, POLDIP3, CCT6A, PPP1CC, PRKDC, DNAJA1, SF3B3, CDT1, TUBA1C, PATL1,
ALDOA, PRPF19, RPL10A, NACA, XPO1, FLNA, YWHAE, RBMXL1, DDX17, RBBP7, PBRM1, EIF4A2, ACTL6A, HNRNPK, HSPA2, H1-3, ANXA1, ELOB, ST13, CHD8, GMNN, EEF1A2, RPL3, ENO3, PCBP2,
KPNB1, SNRPD3, HSPA1L, MKI67, CPSF6, ELAVL1, DYNC1H1, GPI, HDAC2, RPL13A, RACGAP1, HSPA4, MAGED2, NOLC1, NAT10, KHDRBS1, ANLN, RAB1B, AURKB, YWHAZ, PHF3, TLN1, HSPA9, HNRNPH2, CAPG,
CCT2, KDM1A, DDX39A, SMARCE1, TXN, MYH9, RANGAP1, SEPTIN9, HNRNPH1, UBR5, MATR3, PSMB6, RRN3, VIM, TARDBP, SEC16A, ACTC1, TUBB4B, POLR1G, RUVBL2, TUBA3E, DSP, HSPA5, BAG2, GAPDH,
CCAR2, PRPF8, PEBP1, HNRNPM, ACLY, PRDX4, CKAP5, EEF2, MSH6, PARP1, HNRNPU, NUCLEOLIN, EEF1A1, TRIM28, SPTAN1, CNOT1, MSN, CDC42EP4, ENO1, PRDX2, LMNA, TRRAP, HSP90B1, TAF15, SMCHD1,
PUF60, RBM14, NOP9, DDX5, LDHB, ARFGAP3, CCT5, PPIA, HSPB1, RPL4, UBA1, TUBB7P, INTS1, NUMA1, GOLGA4, TOP2A, DRG1, SEPTIN7, MOB1A, USO1, SMC4, CCAR1, MAD1L1, DHX15, HSP90AA1,
WAPL, YWHAB, RANBP2, ACTN4, DHX9, INCENP, SIN3A, PGAM1, ATM, GCN1, SYMPK, PFKP, TKT, NDRG1, SNRPA1, AURKC, AARS1, HDGF, RPS4X, RPS4Y1, TARS1, STK40, EEF1G, NUP153, CLASP2,
IRF2BP2, AHNAK, DIAPH3, API5, RFC5, RAN, HDAC1, IPO9, FASN, NUDT21, RCN1, HSPA1B, FEN1, CDK2, ANXA2, TUBA1B, HSP90AB1, PGK1, GTF3C1, PCBP1, TUBB6, CCT4, RPLP0, CEP170
